Transcription factor: so (sine oculis)
Species: Drosophila melanogaster
Database: TFLink, small- and large-scale evidence

Targets (1958):
Eaf, CG8243, Cul4, Rpp20, CG31793, CG14440, Gint3, hoip, CrebB, CG12065, PEK, WASp, Spn28Dc, Fsn, UQCR-14, del, CG42674, CG12025, mRpL55, CG13698, zld, CG34033-RA, Sirup, ftz-f1, RhoGEF2-RD,
CG10602, RpS14b, CG3918, CG8765, mim, Rrp4, gukh, Imp, sky, CG7692, Rs1, Alhambra, CG32301-RC, Sgt1, mRpS26, SkpB, RpL8, RpL13A, CG34106, Ndf, Pgant7, Prosalpha3, Glyp, Rrp6-RB, CG30015,
Xrp1, Cralbp, Pkn, eag, CG13086, Sema5c, rut, CG3902, CG11089, CG32369, toy, MTF-1, Sesn, Pglym78, CG9175, CG3842, TfIIS, Rpe, lz, CG11030, Mgat1, CG11151, Sos, EndoGI, siz,
exu, CG5196, Rrp5, NaCP60E, Dll, CG42337, cdi, CG1074, LpR2, dco, galectin-RA, Ras64B, slmo, DUBAI, MED4, Mip, COX5B, hyd, CG11779-RB, PNPase, RpL17, hbs, Ip6k, B4, spg,
osi, mfr, yuri, wbl, Smyd4-4, dlp, skpB-RA, CG33138-RA, drongo, Wdr37, CG11145, pwn-RA, CG9626, fs(2)ltoPP43-RA, Hnf4, Adk3, betaTub60D, CG6791, Pu, Ltn1, CG13748, Sec61alpha, CG8010, CG13894, rush,
mRpL53, BcDNA.GH07466, Tl, Esyt2, CG30387-RG, Gp150-RC, par-1, CG45085, CG8132, ebi, CG14656-RA, CG12783, Fancm, l(3)82Fd-RJ, l(3)neo38, SERCA, PpV, Vha16-1, CG5292, CG17834, Prps, CG15365, Myo61F, HmgZ, ptc,
vari, mRpL32, CG17292, CG42238, CAP, MYPT-75D, CG6937, CG14764-RA, Sap47, Dhc64C, Timp, eg, CG10516, wapl, RpS21, Ald1, CG44242, POLDIP2, Alh-RI, Gasp, PNKP, Agpat4, MED19, CG4360, Pez,
Top1, Tdg, tsh, sgll, CheB42c-RA, Tfb1, SRPK, CG4970, CG13365, CG13551, MED6, ssp3, Osbp, Atet, Coop, CG31176, CG1360, CG15529, tgo, Ih-RF, ATPsynC, Mbs-RA, lace, l(2)37Cb, CheA56a,
ACSL1, eya, RanBPM, Not11, sdt, CG15456-RA, Acf, egr, ORF1, Acer, CG12772-RA, ALiX, raw, anox, sv, Tailor, Fas3, yki, Pez-RA, itpl1, CG31041-RA, CT19744, cad, Pax, Vha13,
plx, eIF4G2, CG17681, Osi8-RA, jing, Khc-73, Pc, CG12107, Unc-115a, CG14414, xit, wun, RpS28a, P5cr-2, danr, l(3)82Fd-RB, tal-1A, zip, IFT52, ND-SGDH, CG12708, homer-RB, CG13087-RA, fw, ome,
E(spl)m2-BFM, Ten-a, Tlk, Nf-YB, CLS, Rpt4, CG31140-RC, ci, vih, Clc, CG3641, CG1486, pAbp, CycE, cg, BBS1, cranky, CG34288, CG17681-RA, NFAT, Pde8, Pvr, fs(1)h, pum, CheB42c,
Rrp6, slgA, beat-IIIb, CG9107, aqz, Mhcl, CG31883-RA, CG33080, drn, RhoU, Fer2LCH, Msp300, CG44286, Glut4EF, CG34022-RA, CG45092, CG5004, Fen1, CG13875, CG5273, CG15443, Gdi, Ih, BORCS7, CG1998,
RpS10b, phyl, Taf13, tal-2A, Hil, ITP, CG32573-RA, Rbfox1, Dic1, CG9752, eIF2gamma, fz, Sfp26Ad, Sep4-RG, Ubc6, SRPK-RA, Tsp42Ed, Set2, C3G, Dyb, Gtp-bp, flw, CG2246, strat, CG7565,
VhaM9.7-b, mRpL1, gpp, slim, CG31626-RB, CG4733, CG31381, Usp1, CG11275, Gpat4, EMC2A, TfIIA-L, l(3)82Fd-RN, mtd, RabGGTa, if, lva, CG11060, Neb-cGP, E2f1, Btk, CG14646-RA, Wnt5, bi, Cip4,
Lk6, gammaTub37C, CG5112, Srp54k, rgr, Ets97D, ari-1, pxb, snu, CG12391, CG10646, Mtap, CG3407, eIF4H1, CG12977-RA, TppII, Csk, CG5390, CG12219, CG14830, unc-119, Ilk, Trp1-RB, CG32263-RA, Tollo,
smal, CG11883, ball, lute, CG1850, CG2059, CG14929-RA, CG3548, Pdhb, beat-IIIa, insc, Pdk1, Prosap, Mfap1, CG32447, CG8170, fus, Pur-alpha, Nuak, CG7997, CG43658, RpL32, Mcm10, inaE, CG7737,
esn, Mrp4, CG17746, frtz, shep, CHES-1-like, CG15786-RA, Vrp1-RE, CG8788, CG32685-RC, Nt5a, RhoL, ph-p, prtp, CG16718-RB, whd, boi-RD, CG34347, Buffy, CG43203, Septin4, CG11771, put, kek1, CG13917,
Apc, AP-2alpha, CG3625, Nplp1, CG10936, CG12054, CG31928, grsm, CG13800-RA, tty, IleRS, CG15073, Mlc-c, sca, MetRS-m, klu, CG1648, RpS6, psq, retinin, Syx13, CG1809, CG4615, Liprin-alpha, Trf2,
CG32264-RB, gish, CG11882, Ctr9, beat-IIIa-RA, Pura, CG18815-RA, Mondo, PQBP-1-RA, inv, CG11811, Fkbp59, cv-c, glec, Dd, CG17338, Gnpat, shg, Uck, Sfmbt, Hers, RpS27, ND-15, vib, eIF3c,
Spt, ACC, klar, ItgaPS5, FER, Pif1A, ATP8B, CG13228, CG31998-RA, Fili, ras, CG1532, Psf3, ps-RK, larp, swm, CG9018, lqf, Sox14, robo1, Sema2a, Magi, Hexo1, Amph, ttk,
mav, shv, Ercc1, Or67a, CG1965, His3.3B, mRpL22, Eip74EF, CG10211, Ubr3, corto, CG9254, Dyb-RC, CkIalpha, CG7702, CG42512, Osi8, CG8312, XRCC1, CG3085, eRF3, nesd, ctp, ths-RA, beat-IIIc,
Jasper, CG5558, Lrch, rho, CG17323-RA, atos, dysf, Pdk, UBL3, cnc, mldr, ect-RA, Rbp2-RB, Poxn, NtR-RA, KP78b, CG6984, Ntan1, Prx6b, xmas, CG13654, form3, aos, roq, eIF3j,
Ho, pwn, stg, tko, CG33679, kek1-RA, CG42507, CG34193, prod, udd, bowl, CG32763-RA, CG33199, bark, CG9689, LBR, qless, RpS19a, Arms, Vti1b, sog, CG7600, Galphai, bora, brk,
Oatp74D, vg, pkaap, al, stan, CG9030, omd, CG31141, eIF1, AspRS, ERp44, Vsp37A, pds5, dy, sktl, Ir48c, Zdhhc8, Xrcc2, CG9281, CG13603, l(3)82Fd-RQ, Tsp39D, mRpL3, Ldsdh1, mrt,
CG11069, CG4174, CG42340, CG13151, scny, toc, Rab40, uzip, fray, phtf, Snoo, Wee1, lectin-22C, IPIP, CG9427, miple2, glob1, Snoo-RD, CG2260, CG16804, Zip99C, l(3)82Fd-RG, CG11050, Treh, Argk1,
kn, CG1677, CG15082, fax, CycY, RNASEK, Cfp1, CG7227, dup, Klp10A, pico, Rpt4-RA, Kul, pod1, CG34106-RA, CG42747, mRpL39, ppk5, Drat, CG13560-RA, SP1173, CG33256-RA, CG42544, Cont, CG5953,
E(Pc), B-H1, Pax-RF, foxo, Gen, emc, Rexo5, Exn, CG1416, CG12099, CG3823, CG3764, Cip4-RB, itpl2, CG14965, lap, Snx27, Con, ast, asrij, Ankle2, eIF4E1, CG14710, tkv-RC, mei-38,
dom, CG15601, kraken, CG4806, mio, mtSSB, cora, Abd-B, Polr2E, Pex10, Fas2, bin3, Hsp67Ba, l(1)G0320, CG14561, Sec24CD, Vrp1, Ubqn, Egfr, Fuca, sba, CG11279, polybromo-RA, sick, Cad74A,
cos, CG34398-RA, tinc, Lpin, CG5275, CG34398, nrv2, CG12828, ctrip, tant, Try29F, Upf2, Adar, PAN2, chk, sdt-RB, Mgat2, Atx2, pgant10, Aps, CG9304, kmr, Vha55, Idgf2, RpL23A,
mRpL33, CG2017, CG6479, CG8159, Syx16, zf30C, CG11905, Ran, CG42258, Raf, CG33047, CG9945, lola, tai-RA, caps, CG8446-RE, RecQ5, CG7381, mthl8, CG9469, eIF3l, Elp6, CG3942, tfc, vn,
pcs, sta, cyp33, Ing3, dac, CDK2AP1, disco-r, csw, CG11825, Dyrk2, lilli, CG1275, GlcAT-S, Amun, MFS10, CG8642, bbg-RC, yellow-c, Adss, CG5846, CG30122, CG33714-RA, rump, rdo-RA, Ogdh,
CG32264-RE, Unr, CG6959, CG11271, Svil, CG12268, Meics, RpL22, Naa30A, CG8446, Nap1, PolE1, p130CAS, CG13252, wg, GAPcenA, Tie, mthl10, Cpr49Ah, mam, BTBD9, Sarm, jdp, Daxx, Osi24,
CG4826, Ythdc1, Sxl, ck, nahoda-RB, tara, ACXD, geminin, dsx, dmpd, HBS1, Megf8, norpA, kuz, msi-RB, shn, l(3)82Fd-RM, CG1571, nudC, CG6294, CG43116, GEFmeso, Sulf1, CG43736, sordd2,
Pof, CG13896, c12.1, Fhos, alpha-Man-Ib, CG11779, dnt, Dsp1, shrb, scra, CG33977-RA, uif, CG6216, CG32741-RA, Dp, CG17689-RA, dpp, CG31952-RA, mud, galectin, Spc25, CG13101, p38b, Mob4, Pask,
Su(z)2, CG32812, nrv1, Kank, Spp, Mbs, mthl14, Dek, jog-RB, CG3961, Ubc4, cn, nclb, upd1, tlk-RC, CG32264-RF, lawc, CG31381-RA, dop, CG15528, CG8547, Act5C, CG32264, msk, CG12214-RB,
Cdep, CG31279-RB, CG6833, CG15561, Dscam1, E(spl)m4-BFM, Nrt, Alp12, CG10005, Arfip, scrib, kni, dpr1, tkv-RA, stl, sprt, Awh, CG18547, Rh5, cic, RpL23, drm, bib, SH3PX1, CG9331,
Aladin, CG1146, Pfas, a, E(spl)m3-HLH, fabp, CG31809, form3-RA, CG3036, FBXO11, CG34206, daed, mRpL13, Gbeta13F, vas, CG11049-RE, cno, CHES-1-like-RA, Kdm2, RhoGEF3, cyst, CG44774, fwd, Rho1, Ugt36D1,
tsl, Shc, CG8036, koko, CG8089, CG5611, CG31883, rgn, snsl, RpL30, Mkrn1, hbs-RB, fliI, CG33298, CG13151-RA, msl-2, su(w[a]), osa, ATPsynF, ken, pdgy, myd, CG12991, Pdcd4, CG32700,
trbl, Tsp42Ee, Pgant9, RpS12, CG32705, inc, vari-RB, awd, kcc, homer, chn, RpS28b, unc, CG9896, alien, mah, CG11870-RC, CG17127-RA, CG42749, vvl, dar1, PTP-ER, Crk, CG13531, Vha68-2,
bip1, CG16751, Mnr, Rab27, htk, sti, Zmynd10, so, CG15747, f, CG11279-RA, Inx2, pths, CG43102, Atg6, CG31952, Rpn10, Ugt316A1, CG2003, bys, for, moon, skd, Sox21b, pyd,
CG1105, tal-3A, bocks, Graf, EDTP, CG11180, galla-1, CG10340, sea, Prosbeta2, spri, Nelf-E, CG33792, CG8001, CG6845, Gp150, Ccdc85, solo, retn, CG14186, RhoGAP68F, CG10249-RJ, CG33679-RA, Naxe, Spn88Eb,
Pde11, CG31211, AIMP1, SC35, Syx7, ppk23, CG10462, Idh3a, IP3K1, alc, toe, CG11872-RA, drongo-RE, CG9406, Ace, Sce, fok, Gmer, rdgB, CG46385, Cad87A, egl, sr, dve, CG42371,
ND-B14.5A, CG8172, CG8003, hh, Hrb87F, Cnx99A, CG17562, CycC, toc-RF, elfless, Tango11, lab, DNApol-epsilon, DNApol-epsilon-RA, PolA1, CG10589, Teh1, Son, nero, Oda, Arp3, dome, Tb, wac, RpL27, CG10283, Prx1,
sd, Naa40, CG10283-RB, His4:CG31611, Tsp74F, p190, CG34376, Taf4, CG2162, PheRS-m, Clp, mei-S332, Syx17, Orc3, CG33155, Obp83g, Idh, Tm1, CG5823, bab2, CG4291, scaf6, RpS17, nmo, Pvr-RA,
PGAP2, CG32066, tai, btz, ssp2, dod, Mtl, Krn, Rx, CG18528, NtR, CG17721, obst-A, mRpL34, Rtf1, CCT5, ths, dikar, Hsp83, CG12849, CG31121, Vha100-2, hth, CG5439, HERC2,
Elp1, CG9628, CG31232, CG2991, CG11145-RA, DppIII, CG9008, NK7.1, Caf1-55, wech, wor, shn-RC, CG18065-RA, Mmp2, ATPsynD, Nup205, His3.3A, qsm, SREBP, COX8, CG10089, YME1L, Rab23, Optix, BORCS6,
CCHa1-R, Gp93, Rgl, Nup62, CG31279, CG33691-RB, CG17233, Apt1, SCaMC, Kap-alpha1, CG8679, Papst2, CG2906, CenG1A, ClpX, CG34033, trn, CG17735-RB, Chsy, alt, Mppe, tmod-RA, rdo, Dap160, pnut,
dgt1, Nemp, Kap-alpha3, CG6023, Dys, CG32717-RA, orion, CG34206-RA, Pus10, CG7943, Rim2, Cyp1, exex, subdued, AGBE-RA, TkR86C, Rpi, NTPase, Oatp58Dc, mRpL52, CG42788, Hsp68, RpS5b, Mco4, mfrn,
EcR, CG11779-RA, Fer1HCH-RB, Hira, Mio-RE, boi, nkd, l(2)05714-RB, CG14641, CG43394, CkIIbeta, pyd-RJ, CG11523, CG33170-RA, CG13501, N, Lim1, shtd, CG42269, Blimp-1, IP3K1-RA, CG33228-RA, prage, CanB2, trbd,
Cyp4e2, FANCI, Sirt1, CG15160, CG32452-RB, CG31038-RC, Moe, Dpm3, eIF4A, CG11426, kibra, kug, CheB93b, Rrp4-RA, CG8861, Pgi, cu, E3, CG32573, RhoGEF2, Trmt6, E(bx), Fib, CG6330, myo,
SKIP, CG9798, BCL7-like, Rcd-1, rtv, CG30377, Bap60, put-RA, CG17838-RE, Cpsf160, shu, CG14434, CG34290, pnt, Sema1a, jumu, grnd, lmgB, CD98hc, CLIP-190, nej, THADA, CG8249, caly, syndapin,
CG14223, CG7484, capu, robo2, trn-RA, RpS26, CG11180-RA, ave, ArfGAP3, Ziz, CG12523, nub, RhoGAPp190, Atpalpha, CG17544, CG2993, Psc, AP-2sigma, CG9932, pigs, step, angel, Nrx-IV, Hrs, Snp,
ATPsynbeta, MED23, rhea, Glys, ND-B14.5B, His2Av, CG10600, COX6B, CG33558-RA, boca, Gfat1, CG17764, msn, CG45263, cysu, alph, CG3436, Hacd1, CG31871, Rab3-GAP, Tim17b1, CG45087, RpL3, grp, dgo,
ps, sdk, pigeon, side-V, CG1888, CG8319, RpL26, CG11686, CG10433, CCT2, CG33228, chinmo, CG32428, CG32521-RA, CG31075, trh, CG3009, PQBP1, CG3104, baz, cpa, gs, trol, cg-RF, CG43229,
CG30020, Sfxn2, mRpS6, CG42286-RA, raskol, shi, Mob2, CG15602, jbug, Pepck, mlt, Hacd2, UQCR-Q, Map205, ATPsynO, Tet, Kr-h1, sda, chm-RA, CG13272, nahoda, sbb, CG13560, CG3919, Mau2,
spirit, CG13928, Mat1, CG5674, Pvf1, flfl, Taf12, CG15717, Toll-7, Ets98B, Fkbp39, CG15097, CG15628, comm2, polybromo, drl, Alh, FLASH, CG42306, PIG-B, CG9733, Paris, Ulp1, Brr2, MED10,
ey, tmod-RC, SsRbeta, CG14322, pan, Lipt1, Gpdh1, Hem, CG31038, Cyt-b5, RecQ5-RB, Rop, Tom7, GM130, Tmtc3, Idh-RC, dmt, Akt, btd, Rtnl1-RD, CG2310, alph-RE, Iswi, Su(var)2-HP2, Alg1,
l(2)05714, kdn, Dlg5, ATP6AP2, CG8613, CG8810, btsz, PAN3, CG12964, Indy, Cpr, S, Dek-RC, ATPsyngamma, CG46311, CG32164-RA, CG32306-RD, Cad96Ca, Sb, robo-RB, RpL35A, cpb, dpy, Uba1, HDAC6,
grn, CG14235-RA, CG8043, T48, Prosbeta5, Gga, Echs1, Pop4, ppk23-RC, BBS1-RA, Tsp66E, CG10581, CG17127, MESR3, CG11353, Gbeta76C, eIF3a, RhoGAP18B-RD, Hsc70-3, AGBE, CG17124, Rubicon, CG3632, cdi-RA, did,
mri, Fer1HCH, ab, Gyc76C, CG32301, snRNP-U1-C, sano, lmgA, ush, CG11076, Prp16, eIF2alpha, edl, tna, Pgant2, CG15445, Notum, CG10098, CG11409, neur, p130CAS-RA, Traf4, Rap1, pll, CG32982,
Arts, mahj, CPT2, Su(var)3-9, CG4338, RpL28, Dis3, CG31710, scyl, jigr1, Fatp3, Chd1, Vm32E, CG4658, salr, CG15456, CG11444, nAChRbeta3, CG8026, CG12236, Rala, msi, Prx4, mRpS16, betaCOP,
Mdr49, Pif1, CG31140, RpL34b, sas, CG12010, CG10286, mtgo, NKAIN, dp-RC, mms4, abd-A, Spn88Ea, MFS3, achi, msl-3, wnd, noi, CG31626, Nsun5, chm, Sply, RapGAP1, Dis3-RA, otk,
CG34250, CG30377-RA, tna-RB, RpL14, CG15536, LeuRS-m, CG2972, RpS30, Itgbn, Sap-r, plum, SMC2, Pisd, Pka-C1, CG11198-RA, fs(2)ltoPP43, Dlic, Rpn6, porin, Fili-RC, CG14795, Ppn, unpg, Ns3, Dcps,
CG18766, Elp5, Srrm1, SRPK-RB, DIP2, Pym, cib, NetA, Socs36E, Polr1D, melt, Trpm, oc, crq, RpL41, alphaTub84B, unk, CG3744, BicD, Eip78C, pio, CG4282, RhoGAP18B, E(spl)mdelta-HLH, CycB,
stx, pyr, UQCR-C1, Chd64, muskelin, CG1572, ato, Prp38, CG2924, Rtnl1, CG33932, puc, br, mthl5, Sgt, CG14020, D, RpS15Aa, knrl, E(spl)m7-HLH, lin, CG4286, Tpst, pasi1, DnaJ-H-RB,
ND-13A, mwh, ema, Ptp10D, CG7289, Nup58, AGO1, Pif1B, CG31637, Thd1-RA, CG14441, nrm, Trp1, Ndfip, Nmda1, Gprk2, Liprin-beta, CG31998, ect, CG33453, Bem46, Alp1, Cyfip, Vps36, CG11905-RJ,
Mtp, CG30096, CG32452, Rok, Naa80, Idi, PRL-1, Trim9, sima, B52, metro, velo, dbr, sli, CycB3, rpr, CG5715, CG14050, CG17838-RF, Su(dx), CG42389-RG, sced, SC35-RB, Rab2, reb,
gl, CG33555-RA, CG46339, mub, CG6299, en, Hr39, CG3847, fs(2)ltoPP43-RB, CG8173, mtsh, Cdk4, CG9265, lbe, sns, Axs-RB, Mpcp2, MICU3, Dph4, Pten, CG1440, CG15638, mab-21, drongo-RC, Lmpt,
Fs, Miga, Nf-YC, Src64B, l(1)G0469, fz2, hppy, E5, CCT4, RpL11, stwl, Nxf3, tun, CG5555, CG6465, COX7AL2, ZAP3, yata, Eip63E, koko-RF, IntS1, RpS14a, Rab26, yrt, Asx,
Boot, tkv, pk, CG34112, CG3309, sp3, CG4036, CG42724, Gli, cindr, Cmpk, mspo, Myd88, CG7720, Csp, elav, caup, ND-MWFE, mTTF, tmod, exp, Atxn7, Lnk, CG5510, CG34315,
CG11714, Dad, Xbp1, Orc4, bun, Jupiter, squ, Pi3K68D, dnc, AhcyL1, KP78a, Roc2, Sin3A, CG31367-RA, tou, Sar1, zfh2, CG8229, CG14478, otk2, e(y)3, crb, Scsalpha1, Rhp, Sobp,
abs, CG4374, Nek2, CheB93b-RA, Sec61beta, CG5346, GILT1, CG14624, CG2225, Cct5-RB, tey, c12.2, Fem-1, sns-RA, Mccc1, CG42238-RA, Ube3a, Cp190, yps, SMC1, l(2)37Cd, CG44325, Pen, btz-RB, Dhx15,
Syp, tal-AA, CG43739, HtrA2, Orct2, RpS4, r, TTLL4A, CG6333, mago, CG34377, CG30394, CG33232-RA, obst-B, Nup37, CG9674, CG9114, CaMKII, CG34325, CG14764, CG7182, Idh3b, zpg, CG34015, vfl-RB,
Nelf-A, LanA, mmy, dgt3, elB, Vps13, Lint-1, L, cv-2, Men-b, Ugt302C1, Prosalpha6, Diedel, nemy, CG14830-RA, Npc1a, srp, CG33111, Axn, HDAC6-RB, CG12010-RB, Drak, LRP1, SLIRP1, stmA,
Egfrap, CG1910, Wdr62, Mms19, Lnpk, bel, Rcc1, mRpL11, CG6398, CG9328, CG33275-RC, Dg, crp, CG9300, ND-PDSW, CG11362, Pop1, Baldspot, nAcRbeta-21C-RB, CG31041, Mnt, CG42268, Vsx2, RpL36A, CG32782-RC,
Spec2, SRPK-RC, jar, Jon65Ai, bbg, Tpr2, PCB, RagC-D, AnxB11, rgr-RA, CG13784, Sirt2, CG32428-RA, CG34371-RA, Set, Cirl, Dronc, Ncc69, eas, dpn, CG15386, Ttd14, Cftr, Atg8a, Trl,
sgl, tweek, Tis11, g, C15, CG12081, CG16833-RB, wde, SNF4Agamma, Pcif1, Diap1, CG14764-RB, Cda5, Ten-m, Pdp1, z, CG6685, CG30122-RB, rhea-RA, Ih-RH, Myc, Snx3, PDCD-5, tej, ro,
Cyp4g15, CG6094, DnaJ-H, Spt20, Pvr-RF, CG11776-RA, CG12935, CG34133, Pdss2, hang, eIF2beta, tup, CG3534, Dmtn, Cht2, CG12828-RA, grh, mei-9, CG14104, CG16888, Polr1E, CASK, CG4238, CHES-1-like-RB, CG33170,
Myo31DF, Plod, shot, numb, Axs, Pxt
